PDLIM7 (Homo sapiens): relations recorded in curated interaction databases

PDLIM7 interacts with ABI2 (IntAct/BioGRID) [PMID 32296183]; ABLIM1 (IntAct/BioGRID) [PMID 26496610]; ABLIM3 (BioGRID) [PMID 33961781]; ABRAXAS2 (IntAct) [PMID 28514442]; ACOT13 (BioGRID) [PMID 35831314]; ACTG1 (IntAct/BioGRID) [PMID 26496610]; ACTN1 (IntAct/BioGRID) [PMID 26496610, 28514442]; ACTN2 (IntAct) [PMID 28514442]; ACTN4 (IntAct/BioGRID) [PMID 26496610, 28514442]; ACTR3 (IntAct/BioGRID) [PMID 26496610]; ACTRT1 (IntAct/BioGRID) [PMID 26496610]; AGO2 (BioGRID) [PMID 29955039]; AJUBA (BioGRID) [PMID 33961781]; ANG (IntAct) [PMID 28777577]; AP2A1 (IntAct/BioGRID) [PMID 26496610]; AP2M1 (IntAct/BioGRID) [PMID 26496610]; AP5B1 (BioGRID) [PMID 16189514]; ARPC2 (IntAct/BioGRID) [PMID 26496610]; ARPC3 (IntAct/BioGRID) [PMID 26496610]; ARPC4 (IntAct/BioGRID) [PMID 26496610]; ARPC5L (IntAct/BioGRID) [PMID 26496610]; ATG16L1 (BioGRID) [PMID 37689310]; ATG9A (BioGRID) [PMID 34369648]; ATOSB (IntAct/BioGRID) [PMID 32296183]; ATP6V1A (IntAct/BioGRID) [PMID 26496610].
PDLIM7 interacts with AZGP1 (IntAct) [PMID 28514442]; BAG3 (IntAct/BioGRID) [PMID 23824909, 25036637, 28514442, 32296183, 33961781]; BAG5 (BioGRID) [PMID 32850835]; BICD2 (BioGRID) [PMID 28718761]; BMP2K (IntAct/BioGRID) [PMID 26496610]; BRD2 (BioGRID) [PMID 35271311]; BSG (IntAct/BioGRID) [PMID 16189514]; BTF3 (BioGRID) [PMID 33644029]; C10orf90 (BioGRID) [PMID 33961781]; CALM1 (BioGRID) [PMID 26496610]; CALM2 (IntAct/BioGRID) [PMID 26496610]; CALM3 (BioGRID) [PMID 26496610]; CALML3 (IntAct/BioGRID) [PMID 26496610, 28514442]; CAPZA2 (IntAct/BioGRID) [PMID 26496610]; CAPZB (IntAct/BioGRID) [PMID 26496610]; CAST (IntAct) [PMID 28514442]; CATSPER1 (IntAct/BioGRID) [PMID 32296183]; CBLC (BioGRID) [PMID 24466333]; CCDC185 (IntAct/BioGRID) [PMID 16189514]; CCDC6 (BioGRID) [PMID 12176011, 24466333]; CCNF (BioGRID) [PMID 33729478]; CDC5L (IntAct/BioGRID) [PMID 20467437]; CDH1 (BioGRID) [PMID 25468996]; CDPF1 (BioGRID) [PMID 33961781]; CEP128 (IntAct/BioGRID) [PMID 26638075].
PDLIM7 interacts with CEP162 (IntAct/BioGRID) [PMID 26496610]; CFTR (IntAct) [PMID 29924966, 36012204]; CISD1 (BioGRID) [PMID 33961781]; CIT (BioGRID) [PMID 31586073]; CLTA (IntAct/BioGRID) [PMID 26496610]; CLTB (IntAct/BioGRID) [PMID 26496610]; CLTC (IntAct/BioGRID) [PMID 26496610]; CNN1 (BioGRID) [PMID 36423735]; COBL (IntAct/BioGRID) [PMID 26496610]; COPS5 (BioGRID) [PMID 24078030]; CPM (IntAct/BioGRID) [PMID 26496610]; CRYBG2 (IntAct) [PMID 28514442]; CTNNA1 (BioGRID) [PMID 37381005]; CTNNB1 (BioGRID) [PMID 35271311]; CUL3 (BioGRID) [PMID 35563538]; CYLD (BioGRID) [PMID 31762063]; DDX6 (IntAct/BioGRID) [PMID 32296183]; DGCR6 (BioGRID) [PMID 24722188]; DNAJB1 (BioGRID) [PMID 35831314]; DNER (IntAct/BioGRID) [PMID 32296183]; DTD2 (BioGRID) [PMID 35831314]; DYRK1A (BioGRID) [PMID 30979931]; EEA1 (BioGRID) [PMID 35271311]; EGLN3 (BioGRID) [PMID 26972000]; ELOB (IntAct/BioGRID) [PMID 26496610].
PDLIM7 interacts with ENKD1 (IntAct/BioGRID) [PMID 16189514, 32296183]; EPS15 (IntAct/BioGRID) [PMID 26496610]; ERAP1 (BioGRID) [PMID 35831314]; ESR1 (IntAct/BioGRID) [PMID 31527615]; ESR2 (BioGRID) [PMID 29509190]; ETV7 (IntAct/BioGRID) [PMID 26186194, 28514442, 33961781]; FAM110C (IntAct) [PMID 28514442]; FAM163B (BioGRID) [PMID 33961781]; FAM90A1 (IntAct/BioGRID) [PMID 32296183]; FAT2 (IntAct) [PMID 28514442]; FBXW7 (BioGRID) [PMID 33658012]; FHL1 (BioGRID) [PMID 33961781]; FHL5 (IntAct/BioGRID) [PMID 26186194, 28514442, 33961781]; FLNA (IntAct/BioGRID) [PMID 26496610]; FNDC11 (IntAct/BioGRID) [PMID 16189514]; FOXA1 (BioGRID) [PMID 30572598]; FRS3 (IntAct/BioGRID) [PMID 32296183]; GAA (IntAct) [PMID 28514442]; GARIN6 (IntAct/BioGRID) [PMID 32296183]; GBF1 (BioGRID) [PMID 31519766]; GEM (IntAct/BioGRID) [PMID 16189514, 31515488, 32296183]; GFAP (IntAct/BioGRID) [PMID 16189514]; GGCT (BioGRID) [PMID 35831314]; GNAI2 (IntAct/BioGRID) [PMID 26496610]; GNB1 (IntAct/BioGRID) [PMID 26496610].
PDLIM7 interacts with GPATCH2L (IntAct/BioGRID) [PMID 32296183]; GRB2 (IntAct) [PMID 12577067]; GRN (BioGRID) [PMID 33961781]; HBB (BioGRID) [PMID 26186194]; HEY2 (IntAct/BioGRID) [PMID 32296183]; HNRNPD (BioGRID) [PMID 15231747]; HNRNPF (IntAct/BioGRID) [PMID 32296183]; HSF2BP (IntAct/BioGRID) [PMID 32296183]; HSPA1A (BioGRID) [PMID 32687490]; HSPA1B (BioGRID) [PMID 32687490]; HSPA7 (BioGRID) [PMID 32687490]; HSPB7 (IntAct/BioGRID) [PMID 32296183]; HSPB8 (BioGRID) [PMID 33961781]; IKZF5 (IntAct/BioGRID) [PMID 28514442, 33961781]; IL16 (IntAct/BioGRID) [PMID 32296183]; INSR (IntAct/BioGRID) [PMID 35384245]; IPO13 (BioGRID) [PMID 35271311]; IQGAP1 (BioGRID) [PMID 25416956]; KANK2 (IntAct/BioGRID) [PMID 32296183]; KLHL6 (BioGRID) [PMID 33961781]; KLHL8 (BioGRID) [PMID 33961781]; KPRP (IntAct) [PMID 28514442]; KRT13 (IntAct) [PMID 28514442]; KRT26 (IntAct) [PMID 28514442]; KRT6C (IntAct) [PMID 28514442].
PDLIM7 interacts with LIMD1 (IntAct/BioGRID) [PMID 28514442, 33961781]; LPP (IntAct/BioGRID) [PMID 28514442, 33961781]; LPXN (IntAct/BioGRID) [PMID 28514442, 33961781]; LUZP1 (IntAct/BioGRID) [PMID 26496610]; LUZP4 (BioGRID) [PMID 25662211]; LZTS2 (BioGRID) [PMID 29395067]; MAP2K7 (BioGRID) [PMID 35271311]; MAPK1 (IntAct) [PMID 28514442]; MAPKAPK2 (BioGRID) [PMID 35831314]; MAX (BIND) [PMID 12808131]; MB21D2 (IntAct/BioGRID) [PMID 27173435]; MDM2 (BioGRID) [PMID 21060154]; METTL14 (BioGRID) [PMID 36597993]; MEX3B (BioGRID) [PMID 29395067]; MISP (IntAct/BioGRID) [PMID 26496610]; MKI67 (BioGRID) [PMID 35831314]; MPRIP (IntAct/BioGRID) [PMID 26496610]; MVB12A (IntAct) [PMID 28514442]; MYC (IntAct/BioGRID) [PMID 21150319, 29467282, 35013218, 36424410]; MYH9 (IntAct/BioGRID) [PMID 26496610]; MYL12A (IntAct/BioGRID) [PMID 26496610]; MYL6 (IntAct/BioGRID) [PMID 26496610]; MYL6B (IntAct/BioGRID) [PMID 26496610]; MYO1B (IntAct/BioGRID) [PMID 26496610]; MYO1C (IntAct/BioGRID) [PMID 26496610].
PDLIM7 interacts with MYO1E (IntAct/BioGRID) [PMID 26496610]; MYO5A (IntAct/BioGRID) [PMID 26496610]; MYO5C (IntAct/BioGRID) [PMID 26496610]; N4BP2L1 (BioGRID) [PMID 33961781]; NDUFA7 (BioGRID) [PMID 22939629]; NEDD4 (BioGRID) [PMID 26556890]; NFATC2IP (IntAct/BioGRID) [PMID 28514442, 33961781]; NINL (IntAct/BioGRID) [PMID 26638075]; NR2C2 (BioGRID) [PMID 16446357]; NUDT10 (IntAct/BioGRID) [PMID 32296183]; NXF1 (BioGRID) [PMID 22658674]; OBSL1 (BioGRID) [PMID 24711643]; OLA1 (BioGRID) [PMID 35831314]; OTUD6A (IntAct/BioGRID) [PMID 32296183]; PAK5 (IntAct/BioGRID) [PMID 16189514, 31515488]; PALLD (IntAct/BioGRID) [PMID 26496610, 28514442]; PALM2AKAP2 (IntAct/BioGRID) [PMID 26496610]; PALS1 (IntAct) [PMID 28514442]; PARD3 (BioGRID) [PMID 34079125]; PARP1 (BioGRID) [PMID 24140708]; PARVG (IntAct/BioGRID) [PMID 32296183]; PCBP1 (IntAct/BioGRID) [PMID 16713569]; PCM1 (BioGRID) [PMID 12176011, 24466333]; PDLIM5 (IntAct/BioGRID) [PMID 28514442, 33961781]; PHF1 (IntAct/BioGRID) [PMID 25416956, 31515488].
PDLIM7 interacts with PHLPP1 (BioGRID) [PMID 33397691]; PIN1 (IntAct/BioGRID) [PMID 32296183]; PKHD1 (BioGRID) [PMID 34079125]; PLEC (IntAct/BioGRID) [PMID 26496610]; PLEKHA4 (BioGRID) [PMID 31091453]; PLEKHN1 (IntAct/BioGRID) [PMID 32296183]; PLOD2 (BioGRID) [PMID 35831314]; PRICKLE3 (IntAct/BioGRID) [PMID 28514442, 33961781]; PRKCB (IntAct/BioGRID) [PMID 31980649]; PRKD2 (BIND/IntAct/BioGRID) [PMID 15231748]; PRKN (BioGRID) [PMID 35256949]; PRPH (BioGRID) [PMID 34079125]; PSMF1 (BioGRID) [PMID 16189514]; PTDSS1 (BioGRID) [PMID 35271311]; PTPN14 (IntAct/BioGRID) [PMID 27432908, 27880917, 28514442, 33961781]; QSER1 (IntAct/BioGRID) [PMID 26496610]; RAB14 (BioGRID) [PMID 35831314]; RAB3IL1 (IntAct/BioGRID) [PMID 27173435]; RAB3IP (IntAct/BioGRID) [PMID 27173435]; RAI14 (IntAct/BioGRID) [PMID 26496610]; RASGEF1B (IntAct/BioGRID) [PMID 32296183]; RBBP8 (BioGRID) [PMID 31636387]; RBCK1 (BioGRID) [PMID 27903798]; REPIN1 (IntAct/BioGRID) [PMID 26496610]; RET (BioGRID) [PMID 12176011, 24466333].
PDLIM7 interacts with RGPD1 (BioGRID) [PMID 33961781]; RGPD2 (BioGRID) [PMID 33961781]; RGS3 (IntAct/BioGRID) [PMID 28514442, 33961781]; RNF10 (BioGRID) [PMID 33961781]; RNF31 (BioGRID) [PMID 27545878, 27903798]; RNF4 (BioGRID) [PMID 29180619]; RNF43 (BioGRID) [PMID 34702444]; RPGR (IntAct/BioGRID) [PMID 28514442, 33961781]; RPP25 (IntAct/BioGRID) [PMID 32296183]; RRP1B (IntAct) [PMID 20926688]; RYBP (IntAct) [PMID 34316702]; SAMD4B (BioGRID) [PMID 29395067]; SCNM1 (IntAct/BioGRID) [PMID 32296183]; SF1 (BioGRID) [PMID 35831314]; SH3BP2 (IntAct/BioGRID) [PMID 21988832]; SHARPIN (BioGRID) [PMID 27903798]; SHMT2 (BioGRID) [PMID 22658674]; SIPA1L2 (BioGRID) [PMID 33961781]; SLAIN1 (IntAct/BioGRID) [PMID 32296183]; SLFN12 (IntAct/BioGRID) [PMID 28514442, 33961781]; SMURF1 (BioGRID) [PMID 16611643, 17510966]; SNW1 (IntAct/BioGRID) [PMID 20467437]; SOAT1 (IntAct/BioGRID) [PMID 26496610]; SORD (IntAct/BioGRID) [PMID 26496610]; SPECC1L (IntAct/BioGRID) [PMID 26496610].
PDLIM7 interacts with SPP1 (IntAct/BioGRID) [PMID 16189514]; SPTAN1 (IntAct/BioGRID) [PMID 26496610]; SPTB (IntAct) [PMID 28514442]; SPTBN1 (IntAct/BioGRID) [PMID 26496610]; SQSTM1 (BioGRID) [PMID 34079125]; STAU1 (BioGRID) [PMID 36232890]; SVIL (IntAct/BioGRID) [PMID 26496610]; SWSAP1 (IntAct) [PMID 31665741]; SYNE3 (BioGRID) [PMID 34079125]; SYNPO (IntAct/BioGRID) [PMID 26496610]; SYT11 (IntAct/BioGRID) [PMID 26186194, 28514442, 33961781]; TAB2 (BioGRID) [PMID 16446357]; TADA2A (BioGRID) [PMID 33961781]; TCF19 (IntAct/BioGRID) [PMID 32296183]; TES (BioGRID) [PMID 28378594]; THRB (IntAct/BioGRID) [PMID 28514442, 33961781]; TMEM102 (IntAct/BioGRID) [PMID 27173435]; TMOD1 (IntAct/BioGRID) [PMID 26496610]; TNPO2 (IntAct/BioGRID) [PMID 32296183]; TP53 (BioGRID) [PMID 21060154]; TPM1 (IntAct/BioGRID) [PMID 26496610]; TPM2 (IntAct/BioGRID) [PMID 10359609, 26496610]; TPM3 (IntAct/BioGRID) [PMID 26496610]; TPM4 (IntAct/BioGRID) [PMID 26496610]; TPRN (IntAct/BioGRID) [PMID 26496610].
PDLIM7 interacts with TRADD (BioGRID) [PMID 19379743]; TRAF2 (BioGRID) [PMID 21864338]; TRAF3 (BioGRID) [PMID 21864338]; TRAF6 (BioGRID) [PMID 16446357]; TRAPPC1 (IntAct/BioGRID) [PMID 27173435]; TRAPPC10 (IntAct/BioGRID) [PMID 27173435]; TRAPPC2L (IntAct/BioGRID) [PMID 27173435]; TRAPPC3 (IntAct/BioGRID) [PMID 27173435]; TRAPPC4 (IntAct/BioGRID) [PMID 27173435]; TRAPPC9 (IntAct/BioGRID) [PMID 27173435]; TRIM67 (BioGRID) [PMID 36215168]; TRIP6 (IntAct/BioGRID) [PMID 26186194, 28514442, 33961781]; TRPC3 (BioGRID) [PMID 33961781]; TSG101 (IntAct/BioGRID) [PMID 25416956, 28514442, 32296183]; TSGA10IP (IntAct/BioGRID) [PMID 32296183]; UBAP1 (IntAct) [PMID 28514442]; UBE2I (IntAct/BioGRID) [PMID 16189514]; UBE2O (IntAct) [PMID 28514442]; UBQLN2 (BioGRID) [PMID 33277362]; UBQLN4 (IntAct/BioGRID) [PMID 16713569]; VARS1 (IntAct/BioGRID) [PMID 26496610]; VIM (BioGRID) [PMID 34079125]; VPS28 (IntAct) [PMID 28514442]; VPS37A (IntAct) [PMID 28514442]; VPS37B (IntAct) [PMID 28514442].
PDLIM7 interacts with VPS37C (IntAct) [PMID 28514442]; WDR5 (BioGRID) [PMID 33022573]; WWC3 (IntAct) [PMID 28514442]; WWP1 (BioGRID) [PMID 31340145]; WWP2 (IntAct/BioGRID) [PMID 16189514, 21516116, 25071155, 25416956, 29892012, 31048545 and 1 more]; XPO1 (BioGRID) [PMID 26673895]; YAP1 (IntAct/BioGRID) [PMID 24255178, 25796446, 27684187]; YES1 (IntAct/BioGRID) [PMID 26496610]; YWHAE (BioGRID) [PMID 35271311]; ZBTB10 (IntAct/BioGRID) [PMID 28514442, 33961781]; ZCCHC7 (IntAct/BioGRID) [PMID 26186194, 28514442]; ZMYND11 (BioGRID) [PMID 16382137, 19379743, 20732415]; ZNF165 (IntAct/BioGRID) [PMID 16189514, 31515488]; ZNF576 (IntAct/BioGRID) [PMID 28514442, 33961781]; ZYX (IntAct/BioGRID) [PMID 28514442, 34079125].